mitotic DNA integrity checkpoint (GO:0044774)
Caenorhabditis elegans, WormEnrichr library GO Biological Process 2018

Set type: genes annotated to a Gene Ontology biological process

Genes (14):
R02C2.1, lrr-1, mus-101, zyg-8, chk-1, hpr-17, chk-2, cin-4, hus-1, top-2, R05D3.12, cdc-6, orc-1, chkr-2
